Disease: nephrotic syndrome type 26
Species: Danio rerio
Database: Alliance of Genome Resources disease annotations
Description: A familial nephrotic syndrome characterized by onset of proteinuria in the first months or years of life that has material basis in homozygous or compound heterozygous mutation in the LAMA5 gene on chromosome 20q13.
Identifier: DOID:0061193
Synonyms: NEPHROTIC SYNDROME, IIA 26; NPHS26
Parent terms: is a autosomal recessive disease; is a familial nephrotic syndrome
Evidence codes: IEA electronic annotation

Associated genes (1):
- lama5 (laminin subunit alpha 5): implicated via orthology, IEA based on LAMA5 (Hsa), Lama5 (Mmu)
